PDCD6IP (Homo sapiens): relations recorded in MSigDB transcription factor motif sets

PDCD6IP has its expression controlled by ARNT; EGR2; EGR3; MYC; NRF1; SREBF1.